Organism: Drosophila melanogaster
Source: Alliance of Genome Resources disease annotations
Evidence codes: IEA electronic annotation

Associated genes (1):
- ptc (patched): marker via orthology, IEA based on PTCH1 (Hsa)

Disease: nasopharyngitis
A nasopharyngeal disease which involves inflammation of the nasal passages and upper part of the pharynx.
Identifier: DOID:10460
Synonyms: chronic nasopharyngitis; nasopharyngitides
Parent terms: is a pharyngitis; is a nasopharyngeal disease
